# gga-miR-12285-5p

Organism: Gallus gallus
Source: miRDB v6.0
Method: targets predicted by MirTarget, scored from 50 to 100; a score above 80 is most likely real

Predicted targets, score 80 to 90 (22):
- CTTNBP2 (cortactin binding protein 2)
- SLC39A10 (solute carrier family 39 member 10)
- RNPC3 (RNA binding region (RNP1, RRM) containing 3)
- COPA (coatomer protein complex subunit alpha)
- RBM46 (RNA binding motif protein 46)
- CHAMP1 (chromosome alignment maintaining phosphoprotein 1)
- TENM3 (teneurin transmembrane protein 3)
- IPMK (inositol polyphosphate multikinase)
- CLDN8 (claudin 8)
- CYP4A22 (cytochrome P450 family 4 subfamily A member 22)
- NKX3-2 (NK3 homeobox 2)
- FAM135A (family with sequence similarity 135 member A)
- MRPS26 (mitochondrial ribosomal protein S26)
- RNPEPL1 (arginyl aminopeptidase like 1)
- NIPA1 (non imprinted in Prader-Willi/Angelman syndrome 1)
- XKR7 (XK related 7)
- SEC22B (SEC22 homolog B, vesicle trafficking protein)
- ARID4A (AT-rich interaction domain 4A)
- NKIRAS1 (NFKB inhibitor interacting Ras like 1)
- RNF146 (ring finger protein 146)
- TRIO (trio Rho guanine nucleotide exchange factor)
- TAF5 (TATA-box binding protein associated factor 5)

Predicted targets, score 90 to 100 (6):
- CHPF2 (chondroitin polymerizing factor 2)
- ZRANB3 (zinc finger RANBP2-type containing 3)
- CREB5 (cAMP responsive element binding protein 5)
- LOC422929 (histamine H2 receptor-like)
- UBE2E2 (ubiquitin conjugating enzyme E2 E2)
- LCA5L (lebercilin LCA5 like)

Transcript models since retired from RefSeq, score 80 or more (13):
XM_015283465, XM_015277146, XM_015284758, XM_004947701, XM_015301285, XM_015284802, XM_015301293, XM_015301299, XM_015286434, XM_015286027, XM_015281796, XM_015297011, XM_015297008
